Organism: Xenopus laevis
Source: Alliance of Genome Resources disease annotations
Evidence codes: IEA electronic annotation

Associated genes (2):
- rps6ka3.L (ribosomal protein S6 kinase A3 L homeolog): implicated via orthology, IEA based on RPS6KA3 (Hsa)
- rps6ka3.S (ribosomal protein S6 kinase A3 S homeolog): implicated via orthology, IEA based on RPS6KA3 (Hsa)

Disease: non-syndromic X-linked intellectual disability 19
A non-syndromic X-linked intellectual disability characterized by mild to moderate intellectual disability that has material basis in hemizygous or heterozygous mutation in the RPS6KA3 gene on chromosome Xp22.12.
Identifier: DOID:0112019
Synonyms: INTELLECTUAL DISABILITY, X-LINKED 19; MRX19; XLID19; X-linked intellectual developmental disorder 19; X-linked mental retardation 19
Parent terms: is a non-syndromic X-linked intellectual disability; is a X-linked dominant disease
